Organism: Rattus norvegicus
Source: Rat Genome Database Pathway Ontology annotations
Evidence codes: IEA electronic annotation; ISO sequence orthology

Genes annotated directly (42):
- Ercc1: IEA from KEGG; ISO PMID:19154342
- Rad23a: IEA from KEGG; ISO from SMPDB
- Xpa (XPA, DNA damage recognition and repair factor): IEA from KEGG; ISO from SMPDB; ISO PMID:19154342
- Rfc3 (replication factor C subunit 3): IEA from KEGG; ISO PMID:23545418
- Ercc6: IEA from KEGG; ISO PMID:18166977; ISO PMID:22824526
- Pold4 (DNA polymerase delta 4, accessory subunit): IEA from KEGG; ISO PMID:21601536
- Rpa3 (replication protein A3): IEA from KEGG; ISO PMID:19154342
- Pcna (proliferating cell nuclear antigen): IEA from KEGG; ISO from SMPDB; ISO PMID:17512402; 1 more
- Xrcc1 (X-ray repair cross complementing 1): ISO PMID:21601536
- Hmgn1 (high mobility group nucleosome binding domain 1): ISO PMID:22824526
- Pold2 (DNA polymerase delta 2, accessory subunit): IEA from KEGG; ISO PMID:21601536
- Rfc5 (replication factor C subunit 5): IEA from KEGG; ISO PMID:23545418
- Pold3 (DNA polymerase delta 3, accessory subunit): IEA from KEGG; ISO PMID:21601536
- Rpa1 (replication protein A1): IEA from KEGG; ISO PMID:19154342
- Ercc3: IEA from KEGG; ISO PMID:22572993
- Ddb1 (damage-specific DNA binding protein 1): IEA from KEGG; ISO PMID:22572993
- Rfc2 (replication factor C subunit 2): IEA from KEGG; ISO PMID:23545418
- Pole4 (DNA polymerase epsilon 4, accessory subunit): IEA from KEGG; ISO PMID:12806123
- Gtf2h1 (general transcription factor IIH subunit 1): IEA from KEGG; ISO PMID:22572993
- Polr1a (RNA polymerase I subunit A): ISO from SMPDB
- Pold1 (DNA polymerase delta 1, catalytic subunit): IEA from KEGG; IEA; ISO PMID:21601536
- Ercc2: IEA from KEGG; ISO from SMPDB; ISO PMID:22572993
- Ercc8: IEA from KEGG; ISO PMID:18166977; ISO PMID:22824526
- Ddb2 (damage specific DNA binding protein 2): ISO PMID:22572993
- Xpc (XPC complex subunit, DNA damage recognition and repair factor): IEA from KEGG; ISO PMID:21763452; ISO PMID:22572993
- Rad23b: IEA from KEGG; ISO PMID:22572993
- Rfc4 (replication factor C subunit 4): IEA from KEGG; ISO PMID:23545418
- Pole3-ps3 (DNA polymerase epsilon 3, accessory subunit, pseudogene 3): ISO PMID:12806123
- Tent4a (terminal nucleotidyltransferase 4A): ISO from SMPDB
- Xab2 (XPA binding protein 2): ISO PMID:22824526
- Rpa2 (replication protein A2): IEA from KEGG; ISO PMID:19154342
- Rfc1 (replication factor C subunit 1): IEA from KEGG; ISO from SMPDB; ISO PMID:23545418
- Gtf2h2 (general transcription factor IIH subunit 2): IEA from KEGG; ISO PMID:21763452
- Lig1 (DNA ligase 1): IEA from KEGG; IEA; ISO from SMPDB; 1 more
- Pole2 (DNA polymerase epsilon 2, accessory subunit): IEA from KEGG; ISO PMID:12806123
- Cetn2 (centrin 2): IEA from KEGG; ISO PMID:22572993
- Lig3 (DNA ligase 3): ISO PMID:21601536
- Pole3 (DNA polymerase epsilon 3, accessory subunit): IEA from KEGG; ISO PMID:12806123
- Polk (DNA polymerase kappa): ISO PMID:21601536
- Ercc4: IEA from KEGG; ISO from SMPDB; ISO PMID:19154342
- Ercc5: IEA from KEGG; ISO from SMPDB; ISO PMID:19154342
- Pole (DNA polymerase epsilon, catalytic subunit): IEA from KEGG; ISO from SMPDB; ISO PMID:12806123; 1 more

Genes annotated directly: IEA from KEGG (10):
- Gtf2h5 (general transcription factor IIH subunit 5)
- Gtf2h3 (general transcription factor IIH subunit 3)
- Ccnh (cyclin H)
- Cdk7 (cyclin-dependent kinase 7)
- Mnat1 (MNAT1 component of CDK activating kinase)
- Ercc4l1
- Cul4a (cullin 4A)
- Rbx1 (ring-box 1)
- Gtf2h4 (general transcription factor 2H subunit 4)
- Cul4b (cullin 4B)

Pathway: nucleotide excision repair pathway
The nucleotide excision repair pathway is an important mechanism for the detection of helix-distorting base alterations. Unlike the base excision repair pathway that only removes the damaged bases, the NER pathway removes an entire lesion-containing segment. The single-strand gap thus introduced is filled in by DNA polymerase using the undamaged strand as a template. The pathway can be subdivided into two sub-pathways: transcription-coupled and global genome repair. They only differ in the lesion recognition step while the core repair component is shared.
Identifier: PW:0000130
Parent terms: is a single-strand DNA repair pathway
Child terms with annotated genes: altered nucleotide excision repair pathway (9)
